positive regulation of protein kinase activity (GO:0045860)
Danio rerio, FishEnrichr library GO Biological Process GeneRIF Predicted zscore

Set type: genes predicted for the term from their co-expression with genes already linked to it

Genes (87):
abcc6a ackr3b akt2 amotl2a bmp3 cav1 ccdc80 cdh2 cdh5 cdon cemip2 cldn5a col18a1a col9a1b crabp2a creb3l2 dusp6 ednraa egf entpd5a epas1b epha4a ephb4b fbn3 fgfr2
frem1b gas2l3 gas6 gli1 gli2a gli2b hes1 hey1 hmcn2 igf2bp1 igfbp3 ihhb il6st inhbb inppl1a itgb8 jag1b jam3b kdm6ba kitlga klf6a lamb1a loxl3b lrp2a lrp5
ltbp3 macf1a mdka mkxa myh10 ncor1 net1 notch1b notch3 pals1a pard6gb pde6c plod1a plxnb2a.1 prdm5 rasl11b rbp3 rock2a scrib sdc2 sema3d serpinh1b shhb slit3 sox5
sox9a sparc sppl3 stra6 sulf1 tbx2b tgfb3 trib3 unc119a1 vclb wls wnt16
